# glycosylphosphatidylinositol-mannosyltransferase I complex

Organism: Gallus gallus
Source: Gene Ontology annotations
Aspect: cellular component
Evidence codes: IBA biological aspect of ancestor; ISS sequence or structural similarity

A protein complex that is involved in the transfer of the four mannoses in the GPI-anchor precursor. In yeast S. cerevisiae this complex consists of Pbn1p and Gpi14p and in rat this complex consists of PIG-X and PIG-M.

Genes annotated directly (1):
- PIGM (phosphatidylinositol glycan anchor biosynthesis class M): part of, IBA; ISS

Identifier: GO:1990529
Parent terms: is a mannosyltransferase complex; is a endoplasmic reticulum protein-containing complex
